Organism: Schizosaccharomyces pombe
Source: PomBase single-locus phenotype annotations

Genes whose perturbation gives this phenotype (11):
- cdc42 (Rho family GTPase Cdc42): cdc42+ (wild_type, Knockdown, microscopy) PMID:41855172
- cdc8 (tropomyosin): cdc8-E104A (amino_acid_mutation, Not assayed or wild type, microscopy) PMID:28410370; cdc8+ (wild_type, Knockdown, microscopy) PMID:11952834; cdc8-R121A (amino_acid_mutation, Not assayed or wild type, microscopy) PMID:28410370
- dni1 (tetraspan protein, claudin Dni1): dni1delta (deletion, microscopy) PMID:19627505
- fus1 (formin Fus1): fus1(1-491)-CRY2(olig)-fus1(792-1372) (fusion_or_chimera, Not assayed or wild type, microscopy) PMID:36202103; fus1-I951A (amino_acid_mutation, Not assayed or wild type, microscopy) PMID:31495586; fus1(Nt)-cdc12(FH1)-cdc12(FH2)-fus1(Ct) (fusion_or_chimera, Not assayed or wild type, microscopy) PMID:35673994; 20 more
- gpd1 (glycerol-3-phosphate dehydrogenase Gpd1): gpd1delta (deletion, microscopy) PMID:34382996
- prm1 (conjugation protein Prm1): prm1delta (deletion, microscopy) PMID:24514900
- rng8 (protein Rng8): rng8delta (deletion, microscopy) PMID:28410370
- rng9 (protein Rng9): rng9delta (deletion, microscopy) PMID:28410370
- shk2 (PAK-like kinase Shk2): shk2delta (deletion, microscopy) PMID:30089908
- slm1 (cytoskeletal signaling protein): slm1delta (deletion, microscopy) PMID:28410370
- twf1 (twinfilin): twf1delta (deletion, microscopy) PMID:28410370

Phenotype: abolished cell fusion during mating
A cellular process phenotype in which plasma membrane fusion involved in cytogamy does not occur.
Identifier: FYPO:0000413
Synonyms: abolished cell fusion during conjugation; abolished plasma membrane fusion involved in cytogamy; absent cell fusion during mating; cell fusion abolished during mating
Parent terms: is a abnormal cell fusion during mating
